Organism: Mus musculus
Source: miEAA, miRWalk GO mature

microRNAs (7):
mmu-miR-17-5p, mmu-miR-26a-5p, mmu-miR-136-5p, mmu-miR-149-5p, mmu-miR-30e-5p, mmu-miR-301b-3p, mmu-miR-425-5p

microRNA set: GO0008656 cysteine type endopeptidase activator activity involved in apoptotic process
